# SOX2 21211035 ChIP-Seq GBM Human Brain Glioblastoma

Organism: Homo sapiens
Source: Enrichr library ChEA 2022
Set type: target genes near binding peaks of a transcription factor in ChIP experiments
Resource: https://maayanlab.cloud/chea3/

Genes (82):
ACBD4 ACTL7B ADAMTS5 AIRE ALAS1 APBB1IP ATXN7L2 BMP7 BRD10 CABP1 CALD1 CD44 CFL1 CHST5 CNTN2 COL1A2 CRISPLD2 DEFB114 DMRTB1 DSG4 FMO1 FOXB1 FXYD6 GMEB2 GOLGA5
GPR139 HSPA9 IPO7 IPO8 IQGAP2 JAKMIP1 JMY KCNS3 KRT86 LAMB3 LELP1 LHX1 MANBAL MAP4K3 MNDA MRPS35 MTFMT MYLK2 MYT1 NHSL3 NOXO1 NPM1 NRGN OR11H4 PADI3
PDHA1 PHLDA2 PIGL PLP1 PLSCR3 PLXNB3 PODN PPM1G PPM1J PPP1R14D PSMB3 PSMC2 PTPRS RAPSN RRS1 SELENBP1 SIPA1 SLC17A4 SLC2A13 SLC38A4 SLC5A11 SLCO4A1 SOCS2 STK31 TFAP4
TPSD1 UCK2 VAMP3 VSNL1 WDR31 XAB2 ZP2

Study: PMID:21211035
